GeneRIF Biological Term Annotations
Organism: Homo sapiens
Source: Harmonizome
Statements describing functions of genes distilled from biomedical publications

## interactionblocking
Genes: MAP2K1, MAP2K2, PPARG

## factorbfgf
Genes: FGF2, VEGFA

## diamond
Genes: GATA1, RPL5, RPS14, RPS19

## tumorsgcts
Genes: AMH, GATA4

## pains13
Genes: CD9, ITGB1

## electromotility
Genes: DPT, HRH1

## subunitencoding
Genes: GABRA3, GABRQ

## proteinc
Genes: ABCA3, MYBPC2, PROCR, SFTPC

## transporterdependent
Genes: SLC6A3, SNCA

## leukemiam5
Genes: CBL, CSF1R

## deathresistant
Genes: CFLAR, HMOX1, TP53

## ibv
Genes: CXCL8, DUSP1, FURIN, IL6, MAPK14

## secretioninhibitory
Genes: STX3, STXBP2

## gpr40
Genes: FFAR1, FFAR2, FFAR3, MAPK1, MAPK3

## transcriptionblocking
Genes: BACH2, BRCA1, TCEA1, TOP1

## alcoholspecific
Genes: DRD2, GATA4

## protein1zwint1
Genes: ZW10, ZWINT

## repairs
Genes: ALKBH1, APTX, BRCA2, ERCC1, TDP1, TGS1

## ivs1219ga
Genes: CASP8, CASP9

## cancerdriver
Genes: CDK13, CENPF, GMNN

## productionsignaling
Genes: CTSB, CTSL, TGFB1

## replicational
Genes: EXO1, RELA, TP53, WRN

## proteinlc3b
Genes: MAP1LC3B, SQSTM1, DCAF1

## bindingtransport
Genes: AFM, SLC4A1

## deathgrowth
Genes: IL2, PRF1

## factor13a
Genes: CD34, CXCL12

## formationreview
Genes: CTTN, PLEKHO1

## cellsthese
Genes: GPS1, PLAGL2, SENP8, SP1

## nucleationpromoting
Genes: FILIP1, RHOD, WHAMM

## tumorigenesisreview
Genes: BANP, NRAS, SQSTM1, TP53

